Organism: Mus musculus
Source: Enrichr library MGI Mammalian Phenotype 2017
Set type: genes associated with a phenotype

Genes (48):
- F2 (coagulation factor II)
- Ncoa5 (nuclear receptor coactivator 5)
- F7 (coagulation factor VII)
- Tlr3 (toll-like receptor 3)
- Prdx3 (peroxiredoxin 3)
- Sik3 (SIK family kinase 3)
- Pip4k2c (phosphatidylinositol-5-phosphate 4-kinase, type II, gamma)
- Hmox2 (heme oxygenase 2)
- Zhx2 (zinc fingers and homeoboxes 2)
- Cfi (complement component factor i)
- Mcu (mitochondrial calcium uniporter)
- Esr1 (estrogen receptor 1 (alpha))
- Plau (plasminogen activator, urokinase)
- Cfh (complement component factor h)
- Twsg1 (twisted gastrulation BMP signaling modulator 1)
- Ppard (peroxisome proliferator activator receptor delta)
- Hras (Hras proto-oncogene, GTPase)
- Bmal1 (basic helix-loop-helix ARNT like 1)
- Slc34a3 (solute carrier family 34 (sodium phosphate), member 3)
- Mgat4b (mannoside acetylglucosaminyltransferase 4, isoenzyme B)
- Plvap (plasmalemma vesicle associated protein)
- Polg (polymerase (DNA directed), gamma)
- Mme (membrane metallo endopeptidase)
- Procr (protein C receptor, endothelial)
- Lrpap1 (low density lipoprotein receptor-related protein associated protein 1)
- Bpnt1 (3'(2'), 5'-bisphosphate nucleotidase 1)
- Thbd (thrombomodulin)
- F2r (coagulation factor II thrombin receptor)
- Apoe (apolipoprotein E)
- Ttr (transthyretin)
- Sgms2 (sphingomyelin synthase 2)
- Npas2 (neuronal PAS domain protein 2)
- Ldlr (low density lipoprotein receptor)
- Rcan1 (regulator of calcineurin 1)
- SLCO1B1
- Clock (clock circadian regulator)
- Sell (selectin, lymphocyte)
- Adamts13 (ADAM metallopeptidase with thrombospondin type 1 motif 13)
- Uros (uroporphyrinogen III synthase)
- Pdzk1 (PDZ domain containing 1)
- Nos3 (nitric oxide synthase 3, endothelial cell)
- Pon2 (paraoxonase 2)
- Lcat (lecithin cholesterol acyltransferase)
- Ace (angiotensin I converting enzyme)
- mt-Nd6 (NADH dehydrogenase 6, mitochondrial)
- Relb (Relb proto-oncogene, NFKB subunit)
- Dmp1 (dentin matrix protein 1)
- Il10 (interleukin 10)

Gene set: MP:0005416 abnormal circulating protein level
